KLHL36 (Homo sapiens): relations recorded in MSigDB transcription factor motif sets

KLHL36 has its expression controlled by ESRRA; LEF1; SF1.